GO term: polypeptide N-acetylgalactosaminyltransferase activity
Species: Drosophila melanogaster
Database: Gene Ontology annotations
Description: Catalysis of the reaction: UDP-N-acetyl-D-galactosamine + polypeptide = UDP + N-acetyl-D-galactosaminyl-polypeptide. This reaction is the modification of serine or threonine residues in polypeptide chains by the transfer of a N-acetylgalactose from UDP-N-acetylgalactose to the hydroxyl group of the amino acid; it is the first step in O-glycan biosynthesis.
Identifier: GO:0004653
Parent terms: is a acetylgalactosaminyltransferase activity; is a catalytic activity, acting on a protein
Aspect: molecular function
Evidence codes: IBA biological aspect of ancestor; IDA direct assay; IEA electronic annotation; IKR key residues; IMP mutant phenotype; ISS sequence or structural similarity

Genes annotated directly (12):
- Pgant2 (Polypeptide N-Acetylgalactosaminyltransferase 2): enables, IDA PMID:12829714; IDA PMID:18669915; IDA PMID:34523671; IEA; 1 more
- CG31776 (uncharacterized protein): enables, IEA; ISS; IBA
- Pgant3 (Polypeptide N-Acetylgalactosaminyltransferase 3): enables, IDA PMID:12829714; IDA PMID:18835818; IDA PMID:20371600; IEA; 1 more
- Pgant9 (Polypeptide N-Acetylgalactosaminyltransferase 9): enables, IDA PMID:30158631; IEA; IBA
- Pgant5 (Polypeptide N-Acetylgalactosaminyltransferase 5): enables, IDA PMID:12829714; IDA PMID:18669915; IEA; IBA
- Pgant4 (Polypeptide N-Acetylgalactosaminyltransferase 4): enables, IDA PMID:12829714; IMP PMID:24799692; IEA; IBA
- CG10000 (uncharacterized protein): enables, IEA; ISS; IBA
- Pgant6 (Polypeptide N-Acetylgalactosaminyltransferase 6): enables, IDA PMID:12829714; IEA; IBA
- Pgant7 (Polypeptide N-Acetylgalactosaminyltransferase 7): enables, IDA PMID:11925450; IDA PMID:12829714; IEA; IBA
- Pgant1 (Polypeptide N-Acetylgalactosaminyltransferase 1): enables, IDA PMID:11925450; IDA PMID:12829714; IEA; IBA
- Pgant8 (Polypeptide N-Acetylgalactosaminyltransferase 8): enables, IDA PMID:12829714; IEA; ISS; IBA
- Pgant35A (Polypeptide N-acetylgalactosaminyltransferase 35A): enables, IDA PMID:11925446; IDA PMID:11925450; IEA; IBA

Shown not to apply (2):
- CG7304 (uncharacterized protein): enables, IKR PMID:16251381
- CG7579 (uncharacterized protein): enables, IKR PMID:16251381
